# syndromic X-linked mental retardation Hough type

Organism: Caenorhabditis elegans
Source: Alliance of Genome Resources disease annotations
Evidence codes: IEA electronic annotation

A syndromic X-linked intellectual disability that is characterized by delayed development, intellectual disability, speech and language delay, and early-onset seizures and that has material basis in hemizygous or heterozygous mutation in the CNKSR2 gene on chromosome Xp22.

Associated genes (1):
- cnk-1 (Connector enhancer of kinase suppressor of ras): implicated via orthology, IEA based on CNKSR2 (Hsa)

Identifier: DOID:0080242
Synonyms: CNKSR2-RELATED CONDITION; Houge-type X-linked syndromic mental retardation; intellectual developmental disorder, X-linked, syndromic, Houge type; INTELLECTUAL DISABILITY, X-LINKED, SYNDROMIC, HOUGE TYPE; MRXSHG
Parent terms: is a syndromic X-linked intellectual disability
